# pinocytosis

Organism: Dictyostelium discoideum
Source: Gene Ontology annotations
Aspect: biological process
Evidence codes: IEA electronic annotation; IGI genetic interaction; IMP mutant phenotype; TAS traceable author statement

An endocytosis process that results in the uptake of liquid material by cells from their external environment; literally 'cell drinking'. Liquid is enclosed in vesicles, called pinosomes, formed by invagination of the plasma membrane.

Genes annotated directly (33):
- cap (cyclase associated protein): acts upstream of or within, IMP PMID:10504325
- atg5 (autophagy protein 5): acts upstream of or within, IMP PMID:32397394
- atg9 (autophagy protein 9): acts upstream of or within, IGI with tipD PMID:25878144
- proA (profilin I): acts upstream of or within, IGI with proB PMID:11683394
- proB (profilin II): acts upstream of or within, IGI with proA PMID:11683394
- myoB (class I myosin): acts upstream of or within, IGI with myoA, myoC PMID:8522584
- DDB_G0272192 (hypothetical protein): acts upstream of or within, IMP PMID:35756993
- pakB (PAKA subfamily protein kinase): acts upstream of or within, IMP PMID:15509655
- DDB_G0289105 (two-pore calcium channel protein 2): involved in, IMP PMID:38537110
- midA (DUF185 family protein): acts upstream of or within, IMP PMID:16507593
- DDB_G0272999 (polycystin-2-like protein): involved in, IMP PMID:38607049
- scrA (hypothetical protein): acts upstream of or within, TAS PMID:15726806
- chcA (clathrin heavy chain): acts upstream of or within, IMP PMID:14617352; IMP PMID:1522112
- cshA (citrate synthase): acts upstream of or within, IMP PMID:15225305
- DAip1 (WD40 repeat-containing protein): acts upstream of or within, IMP PMID:10427097
- DDB_G0270098 (PB1 domain-containing protein): acts upstream of or within, IMP PMID:41725323
- snfA (AMP-activated protein kinase alpha subunit): acts upstream of or within, IMP PMID:31680241
- apm3 (clathrin-adaptor medium chain AP-3): acts upstream of or within, IMP PMID:20097741
- myoA (class I myosin): acts upstream of or within, IGI with myoB PMID:8522584
- DDB_G0282861 (hypothetical protein): acts upstream of or within, IMP PMID:39753197 | involved in, IEA
- cln3 (Batten's disease protein Cln3 family protein): acts upstream of or within, IMP PMID:25330233
- rdiA (hypothetical protein): acts upstream of or within, IMP PMID:12198156
- dymA (dynamin like protein): acts upstream of or within, IMP PMID:9880338
- myoC (class I myosin): acts upstream of or within, IMP PMID:21712373; IGI with myoB PMID:8522584
- racH (Rho GTPase): acts upstream of or within, IMP PMID:17004322
- lvsA (BEACH domain-containing protein): acts upstream of or within, IMP PMID:10588668
- DDB_G0282853 (hypothetical protein): involved in, IEA
- cdk5 (CDK family protein kinase): acts upstream of or within, IMP PMID:12074548
- vmp1 (TMEM49 family protein): acts upstream of or within, IMP PMID:18550798
- atg12 (autophagy protein 12): acts upstream of or within, IMP PMID:30669443
- gp130 (glycoprotein 130): acts upstream of or within, IMP PMID:15788570
- tipD (autophagy protein 16): acts upstream of or within, IMP PMID:25878144
- rasS (Ras GTPase): acts upstream of or within, IMP PMID:10652263

Further genes annotated to more specific terms (40):
DDB_G0284167, DDB_G0274871, DDB_G0269934, psenB, ctxA, racB, hgsA, DDB_G0285927, ampA, psenA, pldY, rasY, mhcA, DDB_G0293786, rsmB, gefF, vasP, pikA, DDB_G0280437, rasU, rasZ, rasG, rasD, rasW, rasV,
atg1, DDB_G0291275, DDB_G0272368, DDB_G0271552, pikF, tpp1, rasX, rgaA, pkbA, rasB, pikB, rasC, aph1, ncstn, rsmA

Identifier: GO:0006907
Synonyms: fluid-phase endocytosis
Parent terms: is a endocytosis
Child terms with annotated genes: macropinocytosis (43)
